Disease: fibromyalgia
Species: Xenopus laevis
Database: Alliance of Genome Resources disease annotations
Description: A syndrome that is is characterized by chronic widespread musculoskeletal pain, fatigue, sleep disturbances, cognitive dysfunction and depression.
Identifier: DOID:631
Synonyms: Diffuse Myofascial Pain Syndrome; fibromyalgia-fibromyositis syndrome; Fibromyalgias; Fibrositis; Muscular Rheumatism; Primary Fibromyalgia
Parent terms: is a muscular disease; is a rheumatic disease; is a syndrome; is a myositis
Child terms with annotated genes: panniculitis (12)
Evidence codes: IEA electronic annotation

Associated genes (8):
- cat.2.L (catalase, gene 2 L homeolog): marker via orthology, IEA based on CAT (Hsa)
- cat.2.S (catalase, gene 2 S homeolog): marker via orthology, IEA based on CAT (Hsa)
- cat.3.L (catalase, gene 3 L homeolog): marker via orthology, IEA based on CAT (Hsa)
- cat.3.S (catalase, gene 3 S homeolog): marker via orthology, IEA based on CAT (Hsa)
- cat.L (catalase, gene 1 L homeolog): marker via orthology, IEA based on CAT (Hsa)
- comt.2.S (catechol-O-methyltransferase gene 2 S homeolog): implicated via orthology, IEA based on COMT (Hsa)
- comt.L (catechol-O-methyltransferase L homeolog): implicated via orthology, IEA based on COMT (Hsa)
- comt.S (catechol-O-methyltransferase S homeolog): implicated via orthology, IEA based on COMT (Hsa)

Further genes annotated to more specific terms (12):
c3.L, c3.S, cfb.L, cfb.S, gstm1.S, lta.L, lta.S, otulin.S, tnf.L, tnf.S, vdr.L, vdr.S
